Organism: Mus musculus
Source: ChIP-Atlas target genes
Method: ChIP-seq peaks within 1 kb of the transcription start site, averaged over public experiments; at most 1,000 genes are listed

Genes ranked by mean peak score (110):
- Ctnna3 (catenin alpha 3)
- Fbxo31 (F-box protein 31)
- Fanci (Fanconi anemia, complementation group I)
- Agbl5 (ATP/GTP binding protein-like 5)
- Ilf2 (interleukin enhancer binding factor 2)
- Mynn (myoneurin)
- Sacm1l (SAC1 suppressor of actin mutations 1-like (yeast))
- H4c8 (H4 clustered histone 8)
- Knl1 (kinetochore scaffold 1)
- Rnase4 (ribonuclease, RNase A family 4)
- Ang (angiogenin, ribonuclease, RNase A family, 5)
- Tas2r134 (taste receptor, type 2, member 134)
- Etv3l (ets variant 3-like)
- Acp6 (acid phosphatase 6, lysophosphatidic)
- Trim29 (tripartite motif-containing 29)
- Polr3e (polymerase (RNA) III (DNA directed) polypeptide E)
- Ppp6r3 (protein phosphatase 6, regulatory subunit 3)
- Exosc2 (exosome component 2)
- Tpcn2 (two pore segment channel 2)
- Trib3 (tribbles pseudokinase 3)
- Wbp4 (WW domain binding protein 4)
- Elf1 (E74 like ETS transcription factor 1)
- H4f16
- Fmc1 (formation of mitochondrial complex V assembly factor 1)
- H4c1 (H4 clustered histone 1)
- Ndufs7 (NADH:ubiquinone oxidoreductase core subunit S7)
- Gcm2 (glial cells missing homolog 2)
- BC107364 (cDNA sequence BC107364)
- H2bc6 (H2B clustered histone 6)
- Cnga1 (cyclic nucleotide gated channel alpha 1)
- AU018091 (expressed sequence AU018091)
- Slc38a5 (solute carrier family 38, member 5)
- Asb2 (ankyrin repeat and SOCS box-containing 2)
- Adam5 (a disintegrin and metallopeptidase domain 5)
- Sspn (sarcospan)
- Ankrd66 (ankyrin repeat domain 66)
- Prss47 (serine protease 47)
- Mettl14 (methyltransferase 14, N6-adenosine-methyltransferase subunit)
- Asmt (acetylserotonin O-methyltransferase)
- Hsd3b3 (hydroxy-delta-5-steroid dehydrogenase, 3 beta- and steroid delta-isomerase 3)
- Oasl1 (2'-5' oligoadenylate synthetase-like 1)
- H3c4 (H3 clustered histone 4)
- Pak3 (p21 (RAC1) activated kinase 3)
- Fxyd1 (FXYD domain-containing ion transport regulator 1)
- Irak3 (interleukin-1 receptor-associated kinase 3)
- Enpep (glutamyl aminopeptidase)
- Cxcl5 (C-X-C motif chemokine ligand 5)
- Stk3 (serine/threonine kinase 3)
- Tex14 (testis expressed gene 14 intercellular bridge forming factor)
- Olfm5 (olfactomedin 5)
- Proca1 (protein interacting with cyclin A1)
- Slc44a3 (solute carrier family 44, member 3)
- Depdc1a (DEP domain containing 1a)
- Lilrb4b (leukocyte immunoglobulin-like receptor, subfamily B, member 4B)
- Garin1b (golgi associated RAB2 interactor 1B)
- Vmn2r4 (vomeronasal 2, receptor 4)
- Cmas (cytidine monophospho-N-acetylneuraminic acid synthetase)
- Ifi44l (interferon-induced protein 44 like)
- H3c6 (H3 clustered histone 6)
- H3c15 (H3 clustered histone 15)
- H3c14 (H3 clustered histone 14)
- H2bc24 (H2B clustered histone 24)
- H2bc23 (H2B clustered histone 23)
- H2ac24 (H2A clustered histone 24)
- H2ac23 (H2A clustered histone 23)
- H3c7 (H3 clustered histone 7)
- H2bc9 (H2B clustered histone 9)
- Defb8 (defensin beta 8)
- Nol6 (nucleolar protein family 6 (RNA-associated))
- Dcpp1 (demilune cell and parotid protein 1)
- Tdpoz3 (TD and POZ domain containing 3)
- Zic4 (zinc finger protein of the cerebellum 4)
- Sema6d (sema domain, transmembrane domain (TM), and cytoplasmic domain, (semaphorin) 6D)
- Rad51d (RAD51 paralog D)
- Eif2s3y (eukaryotic translation initiation factor 2, subunit 3, structural gene Y-linked)
- Coro6 (coronin 6)
- Katna1 (katanin p60 (ATPase-containing) subunit A1)
- H3c11 (H3 clustered histone 11)
- Lta4h (leukotriene A4 hydrolase)
- Dnajc11 (DnaJ heat shock protein family (Hsp40) member C11)
- Pomgnt2 (protein O-linked mannose beta 1,4-N-acetylglucosaminyltransferase 2)
- Fabp6 (fatty acid binding protein 6)
- Lrrc74b (leucine rich repeat containing 74B)
- Lmo3 (LIM domain only 3)
- Etl4 (enhancer trap locus 4)
- Ces2a (carboxylesterase 2A)
- Ak5 (adenylate kinase 5)
- Zfyve9 (zinc finger, FYVE domain containing 9)
- Gabrb2 (gamma-aminobutyric acid type A receptor subunit beta 2)
- Scyl3 (SCY1-like 3 (S. cerevisiae))
- Pmvk (phosphomevalonate kinase)
- Cldn19 (claudin 19)
- Gpr141 (G protein-coupled receptor 141)
- Alox5ap (arachidonate 5-lipoxygenase activating protein)
- Kcnn2 (potassium intermediate/small conductance calcium-activated channel, subfamily N, member 2)
- Rtkn (rhotekin)
- Mboat1 (membrane bound O-acyltransferase domain containing 1)
- Zfp407 (zinc finger protein 407)
- Relt (RELT tumor necrosis factor receptor)
- Dcpp3 (demilune cell and parotid protein 3)
- Alox12b (arachidonate 12-lipoxygenase, 12R type)
- Toporsl (topoisomerase I binding, arginine/serine-rich like)
- Gas1 (growth arrest specific 1)
- Ly6g6f (lymphocyte antigen 6 family member G6F)
- Eif4ebp2 (eukaryotic translation initiation factor 4E binding protein 2)
- Brk1 (BRICK1, SCAR/WAVE actin-nucleating complex subunit)
- H2bc4 (H2B clustered histone 4)
- H2ac6 (H2A clustered histone 6)
- Itprid1 (ITPR interacting domain containing 1)
- Csf2rb2 (colony stimulating factor 2 receptor, beta 2, low-affinity (granulocyte-macrophage))

Factor: Brwd1 (bromodomain and WD repeat domain containing 1)
